cfa-miR-3958
Canis lupus familiaris, miRDB v6.0

Method: targets predicted by MirTarget, scored from 50 to 100; a score above 80 is most likely real

Predicted targets, score 80 to 90 (58):
IPO7, SAMD8, NFYB, DHX16, DENND4A, RAB3C, PAQR9, MMP13, LOC488134, TMF1, TFEC, NUP35, BTF3L4, ETV1, PHACTR2, DCUN1D2, YWHAH, MBD4, SLC9C1, FBN1, PMP22, CEP104, STIM2, BLZF1, ADGRF5,
AP1S2, NDRG4, ARK2N, HHIP, MCFD2, BAZ2B, UBTD2, GSTA4, UFM1, RSBN1, ORC2, KCNJ4, C17H2orf81, PEG10, CSN2, SH3D19, RBPMS, CDADC1, TMEM231, CADM2, PRAG1, SLC2A2, KIF16B, PSD3, ENTPD7,
ZMYND8, ZDHHC8, DDAH1, SLC6A14, LRRC14B, ICA1L, HIVEP1, EYA3

Predicted targets, score 90 to 100 (17):
- ELAVL2 (ELAV like RNA binding protein 2)
- RSF1 (remodeling and spacing factor 1)
- DENND2C (DENN domain containing 2C)
- TEX30 (testis expressed 30)
- GSK3B (glycogen synthase kinase 3 beta)
- SATB2 (SATB homeobox 2)
- ASXL2 (ASXL transcriptional regulator 2)
- LAMA3 (laminin subunit alpha 3)
- SI (sucrase-isomaltase)
- TNFSF11 (TNF superfamily member 11)
- HCN1 (hyperpolarization activated cyclic nucleotide gated potassium channel 1)
- TMEM33 (transmembrane protein 33)
- ATXN1L (ataxin 1 like)
- USP12 (ubiquitin specific peptidase 12)
- CYP7B1 (cytochrome P450 family 7 subfamily B member 1)
- VSTM2A (V-set and transmembrane domain containing 2A)
- FUBP1 (far upstream element binding protein 1)

Transcript models since retired from RefSeq, score 80 or more (161):
XM_005640258, XM_014118665, XM_005638474, XM_005639745, XM_005640216, XM_005639740, XM_005618530, XM_014110757, XM_005639739, XM_851357, XM_014115232, XM_014106971, XM_014116679, XM_005638669, XM_014120003, XM_537217, XM_014119677, XM_014110755, XM_014116678, XM_014110751, XM_005640516, XM_014115231, XM_014109378, XM_005640037, XM_005640970,
XM_005618610, XM_005618534, XM_014112575, XM_014112634, XM_014116677, XM_014106973, XM_014119546, XM_005640209, XM_005640040, XM_014110756, XM_014110759, XM_005619856, XM_005628752, XM_014109374, XM_014106978, XM_014106983, XM_014110749, XM_003434181, XM_014106976, XM_014109175, XM_014106970, XM_014107081, XM_014107080, XM_014110864, XM_014106433,
XM_014110839, XM_536248, XM_014110752, XM_014106984, XM_014110533, XM_014106975, XM_014107079, XM_005627057, XM_005619857, XM_005632516, XM_014119448, XM_014112915, XM_014120004, XM_005620442, XM_014110135, XM_014121374, XM_535503, XM_005640038, XM_014119673, XM_540941, XM_014106972, XM_005626681, XM_005642088, XM_005618607, XM_005626679,
XM_843180, XM_014108309, XM_005634154, XM_005626685, XM_014109360, XM_547336, XM_014110753, XM_014119674, XM_014106977, XM_005618531, XM_014111017, XM_014106981, XM_014117121, XM_014116680, XM_014110935, XM_005618605, XM_014109384, XM_014110754, XM_005628756, XM_014112648, XM_005619075, XM_005628575, XM_014112633, XM_014119450, XM_014119153,
XM_014120015, XM_014118286, XM_014106476, XM_014106974, XM_005618532, XM_014106982, XM_014109177, XM_005618606, XM_003434130, XM_014119676, XM_005639741, XM_014111018, XM_014119552, XM_005639743, XM_005634153, XM_014120020, XM_014107348, XM_005618648, XM_545600, XM_005618608, XM_005618533, XM_005628750, XM_014110934, XM_005642175, XM_535940,
XM_005636541, XM_014119679, XM_014111109, XM_541879, XM_005625880, XM_545212, XM_014114899, XM_014117797, XM_014106969, XM_014122244, XM_014106979, XM_014121429, XM_014106985, XM_005640969, XM_003432659, XM_014118595, XM_014120005, XM_005618528, XM_005627058, XM_014120220, XM_014120006, XM_014110758, XM_005638016, XM_014111107, XM_005638018,
XM_005620673, XM_005628749, XM_005618609, XM_005626687, XM_014112576, XM_005618527, XM_014111016, XM_005634155, XM_014110615, XM_005618529, XM_014119551
